# mmu-miR-3473d

Organism: Mus musculus
Source: DIANA-TarBase v9

Targets supported by HITS-CLIP (28):
Ahsg Aldh6a1 Cplane1 Cyp2e1 Ep300 Eprs1 Eya3 F10 Fchsd2 Fh1 Gba1 Hectd1 Itih4 Kif1b Leng8 Lrp1 Lurap1l Mtarc1 Nfib Ppp4c Psme1 Rnf213 Setd2 Spag9 Sptan1
Tent4b Tut7 Zdhhc5

Targets supported by qCLASH (8):
Fut7, Atp5f1a, Tmem38b, Cdc37, Nucks1, Trpm7, Sez6l, Plxnc1
